Relations of Homo sapiens GNGT2 in curated interaction databases, through Pathway Commons

GNGT2 interacts with GNB1 (BioGRID/HPRD) [PMID 8636150, 9108307, 12486123, 19168127]; GNB2 (BioGRID/HPRD) [PMID 8636150, 12486123, 19168127, 19376773]; GNB3 (BioGRID/HPRD) [PMID 12486123, 19168127]; GNB4 (BioGRID/HPRD) [PMID 8636150, 12486123]; GNG10 (HPRD) [PMID 12486123]; GNG11 (HPRD) [PMID 12486123]; GNG12 (HPRD) [PMID 12486123]; GNG13 (HPRD) [PMID 12486123]; GNG2 (HPRD) [PMID 12486123]; GNG3 (HPRD) [PMID 12486123]; GNG4 (HPRD) [PMID 12486123]; GNG5 (HPRD) [PMID 12486123]; GNG8 (HPRD) [PMID 12486123]; GNGT1 (HPRD) [PMID 12486123]; KCNJ3 (HPRD) [PMID 9108307]; KCNJ4 (BioGRID/HPRD) [PMID 8943291]; KCNJ6 (HPRD) [PMID 9108307]; NME2 (HPRD) [PMID 12486123]; SRPK2 (BioGRID) [PMID 26167880]; TUBA1B (HPRD) [PMID 12486123].